15254972-Table1
Homo sapiens, Harmonizome dataset GeneSigDB Published Gene Signatures

Study: PMID:15254972
Link: http://genesigdb.org/genesigdb/signaturedetail.jsp?signatureId=15254972-Table1
Set type: PubMedID
Association: gene-PubMedID associations by PubMedID of publication reporting gene signature
Measurement: association by data aggregation

Genes (57):
ABCG1, ACTG1, ACTN1, ADCY3, ANXA9, ATP5MC3, ATP9A, BLVRB, CCT4, CCT5, CD44, CEACAM5, CKS2, CLDN4, COX5A, CYP2B6, DKC1, ERBB2, ERBB3, FEN1, FKBP4, GATA3, HPN, HSPA8, IGFBP5,
JUN, LDHA, LGALS1, MAD2L1, MARS1, MCM2, ME1, MGP, MRPL3, MUC1, NHERF1, NOLC1, NRP1, NTRK1, PFKP, PLEKHF2, PMAIP1, RERG, RXRA, SCNN1A, SLC25A5, SLC39A6, SNRPG, STXBP1, TAF9,
TFF1, TFF3, TPD52L1, TUBB, VARS2, XBP1, YARS1
